GO term: phosphatidylglycerol acyl-chain remodeling
Species: Canis lupus familiaris
Database: Gene Ontology annotations
Description: Remodeling the acyl chains of phosphatidylglycerol, through sequential deacylation and re-acylation reactions, to generate phosphatidylglycerol containing different types of fatty acid acyl chains.
Identifier: GO:0036148
Synonyms: phosphatidylglycerol acyl-chain remodelling
Parent terms: is a phosphatidylglycerol metabolic process
Aspect: biological process
Evidence codes: IEA electronic annotation

Genes annotated directly (1):
- PLA2G2F (phospholipase A2 group IIF): involved in, IEA
